Organism: Homo sapiens
Source: ChEA3 tissue library, skin
Content: genes co-expressed with the factor in samples of this tissue

Co-expressed genes (300):
AGBL3, MSS51, VWA8P1, RP11-552E4.3, RPL9P3, CRYZP1, AC019181.3, EIF5A2, RP5-1158E12.2, TMEM62, S100A5, CIMAP2, CHRNA10, SCRN3, WDR59, SNRNP27, SUB1P1, KMT5B, RP1-130L23.1, RPSAP20, RP11-29O6.2, PKD1L1, MTF2, RPL39P38, OR10AA1P,
ACAT1, PAFAH2, RNF2, KRT18P55, SAR1B, UCHL3, RBM48, PCNX4, IRAK1BP1, MTIF3, MTHFD2L, MTO1, MRPL50, MTND4LP1, RP1-6P5.2, EFCAB7, MTCYBP4, AC098614.2, COX7CP1, PPP2R2A, CFAP144P1, OFCC1, ENY2, RPL7P41, CHIC2,
OSTCP8, MTND4P30, HNRNPA1P76, YTHDC2, LL0XNC01-116E7.5, ARMCX1, SLC35B3, ACADL, RP11-290L7.5, MTND5P29, SRMP2, ARID4B, RP11-829H16.5, AC018463.5, KIAA1614, BAG4, LDB2, PTCD1, NUCKS1P1, PCDHB3, UTP15, ZFP14, RP11-216N14.7, PTBP2, NPM1P2,
NDUFA5, RAB21, WTAP, RWDD4, ABCG5, RP3-454G6.2, NACA3P, PPP2R5E, ZNF260, TEN1-CDK3, PABPC1L2A, KLF2P4, EIF4E, CAPZA2, ZNF548, ZNF805, CDC42SE2, FBXO3, TCEAL9, YTHDC1, SPATA3, NACA4P, MAT2B, STARD4, ETFBKMT,
CA13, ATRX, MTCYBP28, SPAG16, ZNF766, ATF7IP2, STXBP3, MICU3, TRNAU1AP, TRA2A, MAPK1IP1L, RBM34, AGTR1, ARL1, CARF, C1orf210, ZFAND6, PPIL3, RAX2, ZNF677, COX16, CTD-2026D20.3, RAB8A, FBXW7, ZNF550,
FANCD2OS, ZNF345, ARL11, VWC2, PCMTD1, TM2D3, RPL23, CDC37L1, UBE2B, FAM204A, CLPX, PPIAP32, MTND2P9, TMEM168, GIMAP2, CH507-9B2.9, SMIM14, SLC36A2, DKC1, ZC2HC1A, RP11-598P20.3, PSMD5, MOB1B, OBI1, FIBP,
AL354828.1, CTC-281F24.3, ZNF273, FAM120AOS, AK7, STRC, MBIP, RLIG1, ZCCHC10, CLCN3, RAB1A, ZBTB43, TM2D1, RP1-278E11.3, PPP1R2, YTHDF2, FAM221A, BDP1, OARD1, RALA, SLC71A3P, ARLN, SMIM8, MEAF6, C1orf52,
ACSM2B, HYCC2, MPIG6B, THUMPD1, RP11-166O4.4, SNX13, FAM153A, RP5-1000K24.2, GLB1L3, FAF2, CNOT6, USPL1, RP11-260N14.1, CTD-2287O16.1, ZBTB18, AC025335.1, SIAH1, TRAPPC6B, OCLN, RBMXL1, CTD-2290C23.1, SELENOT, USP6, TMEM41B, BTF3L4,
SERF1A, PAQR3, ATF1, YJEFN3, CCN6, YY2, HDIP1, GRAMD4P7, MBD5, RGPD1, THOC2, LYPLAL1, ADAM29, SLC25A30, ZNF681, PCNP, MYLK4, C11orf71, GABARAPL2, CMTR2, BCL11A, GIPC2, MNAT1, TMEM106B, RAB33B,
ARGLU1, LSM8, SLC28A2, SENP7, AP006285.1, AP006285.2, FAM153B, MANSC1, SLTM, MOSPD2, DPF3, LUZP2, RAB18, TMPRSS12, RFFL, POLR3F, COIL, GLCCI1, THAP5, ABCC13, RP4-701O16.5, COL28A1, MAP4K5, HNRNPH1, CSNK1A1,
PPP6C, PANK1, AFTPH, TSNAX, ANKRD46, CFAP68, TMEM64, AP1AR, ID4, RNF212, CLDN8, CAMLG, RP11-364B6.2, CBR4, H3-3B, ZC3H8, PEX11B, CDH7, ARHGAP12, RP11-390M11.1, TRIT1, RNF168, LYRM7, CARNMT1, HPSE,
ZRANB2, KMT2E, SEH1L, ZNF772, PSMG3, CFHR1, AC005251.3, PRKAA1, SNIP1, AC073065.3, ANGPT4, STRN3, EAF1, PGGT1B, RP1-145M24.1, RP11-569G9.7, AS3MT, LRIG2, CHMP5, RP11-586D19.1, CLINT1, UFM1, CTRC, UGCG, PREPL

Transcription factor: MYNN (myoneurin)
